# CAMTA1-AS2

Organism: Homo sapiens
Source: Enrichr library lncHUB lncRNA Co-Expression
Set type: genes whose expression correlates most with the named gene across public RNA-seq samples
Resource: https://amp.pharm.mssm.edu/lnchub/

Genes (100):
FAM90A1, RBM38, ETDC, HOXD4, CCDC70, FOXB1, IRF2BPL, ZNRF4, PDHA2, SCP2D1, CMTM2, PGK2, DAPL1, IQCF2, ZNF580, ODF1, GPR39, POM121L12, MEIS1, TSSK1B, REC8, HOXD3, NXNL2, C10orf62, DOK5,
IRGC, LIPT2, MBD3L1, PRM1, SAMD10, TNP2, FBXO21, PRM2, C10orf53, GARIN3, SPON1, ZNF503, BOD1L2, PRM3, TPD52L3, PTGS1, DOK7, PPP3R2, SPEM2, ACTL9, CCDC89, FZD3, FOLR1, TSACC, UCP2,
SUN5, SOX17, ZSCAN1, LYPD1, ANKMY1, GK2, P3R3URF, C16orf78, ACSBG2, ACTL7A, ZPBP, WT1, MUC16, KCNK15, C20orf173, FGFRL1, CCT8L2, ANKRD7, ACTL7B, LELP1, CIMIP4, PRR30, KIF2B, MDH1B, ZNF467,
CETN1, MAPK15, SEPTIN12, LINC01556, C16orf82, KLHL14, FAM181A, ZNF709, IQCF3, ADAM30, FAM24A, ACTRT2, OR2AG2, H1-7, CTXN1, TMEM231, SPPL2C, BPIFA3, UBQLN3, AGBL5, CCDC42, M1AP, TEX38, HMGB4, TEX44
